Transcription factor: SOX7 (SRY-box transcription factor 7)
Species: Homo sapiens
Database: ChEA3 tissue library, colon
Content: genes co-expressed with the factor in samples of this tissue

Co-expressed genes (300):
DIPK2B CDH5 MYCT1 NOX4 ERG ECSCR FTH1P15 ROBO4 LRRC32 PDGFB BCL6B SLFN12 ANKRD1 MRPL50P2 ARHGAP31 TM4SF18 ADGRL4 RPL13AP5 TIPE3 FGD5 ART4 FOXC2 CYP2AC1P ICAM2 PLA2G4C
GNG11 BMP6 KLHL4 HNRNPUP1 HYAL2 KDR TNFSF18 HEY1 SHE TEK TAL1 ENG RHOJ TIE1 EDN1 NAP1L1P1 MRGPRX4 THSD1 HMGN2P15 MYLK2 EFEMP1 TCF4 EGFL7 RASIP1 PECAM1
RP11-1012A1.7 CALCRL CLEC14A AC073621.2 SHROOM4 PIEZO2 HECW2 PODXL PEAR1 PLXND1 ADGRF5 ARHGEF15 ESM1 SOX17 AC004837.3 DDO ANGPT2 CNTNAP1 FRMD4A GS1-184P14.2 GPR4 LRRC8C DCHS1 ZNF521 LEPR
LAMP3 NOTCH4 FAM124B PCDH12 GPRC5B RP11-51L5.5 HHIP HSPG2 TSPAN18 AFAP1L1 SEMA3G TGFBR2 MCAM P4HA3 SOX18 TBX1 ITGA5 TMPRSS11BNL TDRD10 PDPN LAMA4 ARMCX2 COL4A1 SLC35G2 FRG1FP
TCF7L1 QRFPR CRIM1 NANOS3 SEC14L1 NRG3 RAMP3 LRRC70 BMX CASP12 SNCA HTR1B MRC1 FLT4 RP11-101E5.7 COL4A2 DNAJB4 CYTL1 FMO9P PALM2AKAP2 AC098614.2 FBXL7 SLC30A3 PXDN CDK2AP2P2
SRPX NID1 KIF17 S1PR1 RIMKLBP1 ROM1 FBXO47 ADGRF5P2 PARVB MOV10L1 CLUL1 PRR29 SPHK1 TUBB6 RP11-108F13.2 CFAP184 THBS1 CYP2A7 PALMD DOCK4 LDB2 CD34 CNN3 EXOC6 GIPC3
CDH13 RP11-322E11.6 GLMP TPO NTN4 RP11-231P20.6 ABBA01000934.1 ANKRD33 GATA2 ECE1 CCDC188 PCDHA6 INSYN1 DIPK1B SELENON TRIM5 VIM GRAP RP11-748H22.1 FAM178B RPS6KA2 PKIG AC255361.1 PPM1F CTD-3035D6.1
RP11-382A20.3 TMEM235 CSTL1 UBE2SP1 PRCP SORBS2 FZD4 KCNIP1 PDE2A BEND3P2 EIF5AP2 ESAM A4GALT PLS3 ELAPOR2 PAPLN SNRPEP4 TRPV4 CAVIN2 GRB10 SIRPA ALDH1A1 EIF3FP3 PREX2 SWAP70
PLSCR4 CYB5R3 ZDHHC14 IL6ST HMGB1P8 BCAT1 NAP1L5 RP11-542C16.2 PLBD2 CCN1 RP11-478C6.5 RASGRF2 LDOC1 DOCK6 MYH10 EHD2 PRICKLE4 CLDN11 PLA2G5 NRN1 PXDC1 EPAS1 GLRB EIF1P3 GJA1
LAYN ABLIM3 SHC1 TMEM267 SYNPO GRAPL RGS3 HYI RAI14 RP11-51F16.8 SUGT1P2 ANKRD34A TNFSF4 MMRN2 FBXL9P OTOF CARD6 CH17-385C13.2 HOXD12 RP11-229P13.2 FLRT2 SLC38A7 RP11-3J10.7 EXOC3L1 ANKRD55
RIPOR1 ZNF461 ABCB10P4 MID2 SH3TC1 CNRIP1 HMGA1P1 TNFAIP1 ARHGAP24 TMEM255B AC112198.1 NRP2 SERPINE1 RP11-339B9.1 STEAP1B N4BP3 HMGN2P3 ARHGEF28 EGFEM1P MAP9 RASGRP3 TEAD2 P2RX7 ALPK3 RP11-101E3.5
APLN TLR4 ZFYVE1 CEP19 LAMB2 TSPAN14 DYSF EN1 AOC4P RP11-599J14.2 KCNN2 PRELID3A GNAI2 RP11-680E19.1 CFAP91 ST6GALNAC3 KANK3 COX6A1P2 PSG8 SASH1 ZNF628 NTAN1 ABI3BP EMCN CSGALNACT1
